Organism: Homo sapiens
Source: Probes & Drugs

Targets (4):
- FFP: biochemical pActivity 4.25
- MAPT (microtubule associated protein tau): biochemical pActivity 4.65
- SSTR2 (somatostatin receptor 2): cellular pActivity 5.33
- SSTR4 (somatostatin receptor 4): agonist; biochemical pActivity 9.2; cellular pActivity 9.15

Compound: L-803,087
